# decreased CD4-positive, alpha-beta T cell number

Organism: Mus musculus
Source: Mouse Genome Informatics, Mammalian Phenotype annotations of single-gene genotypes

reduced number of the subset of T lymphocytes that carry the CD4 marker, recognize intravesicular peptides bound to MHC class-II molecules, and turn on antibody production

Genes whose perturbation gives this phenotype (190):
- 9430015G10Rik: 9430015G10Rik<tm1Lex>/9430015G10Rik<tm1Lex>
- Abcg8: Abcg8<tm1b(KOMP)Wtsi>/Abcg8<tm1b(KOMP)Wtsi>
- Acp2: Acp2<tm1a(EUCOMM)Wtsi>/Acp2<tm1a(EUCOMM)Wtsi>
- Aldh2: Aldh2<tm1a(EUCOMM)Wtsi>/Aldh2<tm1a(EUCOMM)Wtsi>
- Ap1g1: Ap1g1<tm1Schu>/Ap1g1<+> PMID:10026148
- Arhgap45: Arhgap45<em1Ciphe>/Arhgap45<em1Ciphe> PMID:33719206
- Arhgef6 (Rac/Cdc42 guanine nucleotide exchange factor 6): Arhgef6<tm1Kdf>/Arhgef6<tm1Kdf> PMID:18378701
- Arpc1b: Arpc1b<tm1a(EUCOMM)Wtsi>/Arpc1b<tm1a(EUCOMM)Wtsi>
- Asah1: Asah1<tm1.2Geno>/Asah1<tm1.2Geno> PMID:29908121
- Asxl1: Asxl1<tm1Bc>/Asxl1<tm1Bc> PMID:19861679
- Atm: Atm<tm1Led>/Atm<tm1Led> PMID:8917548; Atm<tm1Awb>/Atm<tm1Awb> PMID:15122331; Atm<m1Btlr>/Atm<m1Btlr>; 2 more
- Bach2: Bach2<M1Btlr>/Bach2<M1Btlr>
- Batf (basic leucine zipper transcription factor, ATF-like): Batf<tm1.1Ejt>/Batf<tm1.1Ejt> PMID:20421391
- Bcl3: Bcl3<m2Btlr>/Bcl3<m2Btlr>
- Bmf: Bmf<tm3.1Rjd>/Bmf<tm3.1Rjd> PMID:19841067
- Cadm1: Cadm1<Gt(Ayu21-W34)Imeg>/Cadm1<Gt(Ayu21-W34)Imeg> PMID:22084409
- Casp8: Casp8<m1Btlr>/Casp8<m1Btlr>
- Ccl5: Ccl5<tm1Hso>/Ccl5<tm1Hso> PMID:11890717
- Ccr1: Ccr1<tm1Cge>/Ccr1<tm1Cge> PMID:15593301
- Ccr2: Ccr2<tm1Mae>/Ccr2<tm1Mae> PMID:10843684
- Ccr6: Ccr6<tm1Lira>/Ccr6<tm1Lira> PMID:19305396
- Ccr7: Ccr7<tm1Rfor>/Ccr7<tm1Rfor> PMID:10520991
- Cd1: Cd1<tm1Gru>/Cd1<tm1Gru> PMID:12626572
- Cd247: Cd247<tm1Lov>/Cd247<tm1Lov> PMID:7688481; Cd247<tm1Mhu>/Cd247<tm1Mhu> PMID:8223495; Cd247<tm1Tks>/Cd247<tm1Tks> PMID:8223445; 2 more
- Cd28: Cd28<tm1Shr>/Cd28<tm1Shr> PMID:11285307
- Cd38: Cd38<em1(IMPC)Ccpcz>/Cd38<em1(IMPC)Ccpcz>
- Cd3d: Cd3d<tm1Kap>/Cd3d<tm1Kap> PMID:9135151
- Cd3e (CD3 antigen, epsilon polypeptide): Cd3e<m2Btlr>/Cd3e<m2Btlr>
- Cd4: Cd4<tm1Knw>/Cd4<tm1Knw> PMID:14688093; Cd4<tm1Jrp>/Cd4<tm1Jrp> PMID:9551897; Cd4<tm1Litt>/Cd4<tm1Litt> PMID:20360383; 1 more
- Cd44: Cd44<M1Btlr>/Cd44<M1Btlr>
- Cd5: Cd5<tm1.1Chra>/Cd5<tm1.1Chra> PMID:22904299
- Cd69: Cd69<tm1Naka>/Cd69<tm1Naka> PMID:22474373
- Cd74 (CD74 antigen (invariant polypeptide of major histocompatibility complex, class II antigen-associated)): Cd74<tm1Doi>/Cd74<tm1Doi> PMID:7679955; Cd74<tm1Liz>/Cd74<tm1Liz> PMID:8098731; Cd74<tm1Liz>/Cd74<tm1Liz> PMID:7553002; 2 more
- Cd83: Cd83<tm1Tft>/Cd83<tm1Tft> PMID:11955430; Cd83<anu>/Cd83<anu>; Cd83<tm1.1Lnjt>/Cd83<tm1.1Lnjt> PMID:27503071
- Cd84: Cd84<tm1Pls>/Cd84<tm1Pls> PMID:20153220
- Ciita (class II transactivator): Ciita<tm2Wrth>/Ciita<tm2Wrth> PMID:15322541; Ciita<tm1Ccum>/Ciita<tm1Ccum> PMID:8624807; Ciita<tm1Ccum>/Ciita<tm1Ccum> PMID:10201997; 2 more
- Coro1a: Coro1a<tm1Achn>/Coro1a<tm1Achn> PMID:16902139; Coro1a<tm1Jpie>/Coro1a<tm1Jpie> PMID:18345003; Coro1a<ptcd>/Coro1a<ptcd> PMID:18836449; 2 more
- Coxfa4l3: AA467197<em1Nyam>/AA467197<em1Nyam> PMID:38296961
- Ctsl: Ctsl<nkt>/Ctsl<nkt> PMID:10199917; Ctsl<nkt>/Ctsl<nkt> PMID:15905545; Ctsl<tm1Cptr>/Ctsl<tm1Cptr> PMID:19664906; 3 more
- Cyld: Cyld<tm1Scs>/Cyld<tm1Scs> PMID:16501569
- Dck (deoxycytidine kinase): Dck<memi>/Dck<memi> PMID:22407915; Dck<m1Btlr>/Dck<m1Btlr>
- Dclre1c: Dclre1c<tm1Jsek>/Dclre1c<tm1Jsek> PMID:19349461; Dclre1c<tm1Fwa>/Dclre1c<tm1Fwa> PMID:19349461; Dclre1c<tm2.2Jpdv>/Dclre1c<tm2.2Jpdv> PMID:19692705; 2 more
- Dgkz (diacylglycerol kinase zeta): Dgkz<tm1Gak>/Dgkz<tm1Gak> PMID:12883552
- Diaph1: Diaph1<tm1.1Sna>/Diaph1<tm1.1Sna> PMID:17682067
- Dicer1: Dicer1<m1Btlr>/Dicer1<m1Btlr>
- Dll1: Dll1<tm1Gos>/Dll1<+> PMID:19562077
- Dock2: Dock2<m2Btlr>/Dock2<m2Btlr>; Dock2<m3Btlr>/Dock2<m3Btlr>; Dock2<m3Anu>/Dock2<m3Anu>; 5 more
- Dock8: Dock8<tm1Ysfk>/Dock8<tm1Ysfk> PMID:22461490; Dock8<m4Btlr>/Dock8<m4Btlr>
- Elk4: Elk4<tm1Rtr>/Elk4<tm1Rtr> PMID:14770179; Elk4<tm1a(EUCOMM)Wtsi>/Elk4<tm1a(EUCOMM)Wtsi>
- Elmo1: Elmo1<M4Btlr>/Elmo1<M4Btlr>
- Esr1: Esr1<tm1Ksk>/Esr1<tm1Ksk> PMID:11380688
- Ets1: Ets1<tm1.1Dds>/Ets1<tm1.1Dds> PMID:17339335; Ets1<tm1Jml>/Ets1<tm1Jml> PMID:16818745
- Fas: Fas<lpr>/Fas<lpr> PMID:18492657; Fas<m1Btlr>/Fas<m1Btlr>
- Fbxo7 (F-box protein 7): Fbxo7<tm1a(EUCOMM)Wtsi>/Fbxo7<tm1a(EUCOMM)Wtsi> PMID:30840666
- Ferry3: D6Wsu163e<tm1b(EUCOMM)Wtsi>/D6Wsu163e<tm1b(EUCOMM)Wtsi>
- Foxn1: Foxn1<tm1Nrm>/Foxn1<tm1Nrm> PMID:14528302
- Gimap5: Gimap5<tm1Wlr>/Gimap5<tm1Wlr> PMID:18796632
- Gmds: Gmds<tm1a(KOMP)Wtsi>/Gmds<tm1a(KOMP)Wtsi>
- Gper1: Gper1<tm1Dgen>/Gper1<tm1Dgen> PMID:19095739
- Gpr15: Gpr15<tm1.1Litt>/Gpr15<tm1.1Litt> PMID:23661644
- Gpr83: Gpr83<tm1.1Fpow>/Gpr83<tm1.1Fpow> PMID:18479351
- Grap2 (GRB2-related adaptor protein 2): Grap2<tm1Amch>/Grap2<tm1Amch> PMID:11239162
- Gt(ROSA)26Sor: Gt(ROSA)26Sor<tm2(Mirn150)Rsky>/Gt(ROSA)26Sor<tm2(Mirn150)Rsky> PMID:17923094
- H2: H2<dlAb1-Ea>/H2<dlAb1-Ea> PMID:10468609
- H2-Aa: H2-Aa<b-tm1Blt>/H2-Aa<b-tm1Blt> PMID:8398989
- H2-Ab1: H2-Ab1<b-tm1Doi>/H2-Ab1<b-tm1Doi> PMID:1909605; H2-Ab1<b-tm1Gru>/H2-Ab1<b-tm1Gru> PMID:1910207; H2-Ab1<b-tm1Gru>/H2-Ab1<b-tm1Gru> PMID:7547694; 2 more
- H2-DMa: H2-DMa<tm1Luc>/H2-DMa<tm1Luc> PMID:8598041; H2-DMa<tm1Lkrl>/H2-DMa<tm1Lkrl> PMID:8638109
- Hax1: Hax1<tm1.1Gach>/Hax1<tm1.1Gach> PMID:20865787
- Hnrnpll: Hnrnpll<thdr>/Hnrnpll<thdr> PMID:19100700
- Icos: Icos<tm1Mak>/Icos<tm1Mak> PMID:19915142; Icos<tm1.1Wks>/Icos<tm1.1Wks> PMID:19915142
- Ifngr1: Ifngr1<tm1Agt>/Ifngr1<tm1Agt> PMID:18552211
- Ighm: Ighm<tm1Cgn>/Ighm<tm1Cgn> PMID:11067910
- Ikbkb: Ikbkb<em1Macc>/Ikbkb<em1Macc> PMID:30337470; Ikbkb<em1Macc>/Ikbkb<+> PMID:30337470
- Ikzf1: Ikzf1<m2Btlr>/Ikzf1<m2Btlr>; Ikzf1<m3Btlr>/Ikzf1<m3Btlr>
- Il17a: Il17a<tm1Cdon>/Il17a<tm1Cdon> PMID:18411338
- Il17c (interleukin 17C): Il17c<tm1.1Cdon>/Il17c<tm1.1Cdon> PMID:21982598
- Il21: Il21<tm1Lex>/Il21<tm1Lex> PMID:17581589
- Il21r: Il21r<tm1Day>/Il21r<tm1Day> PMID:17581588
- Il2rb: Il2rb<m1Btlr>/Il2rb<m1Btlr>
- Il36g: Il36g<tm1Lex>/Il36g<tm1Lex> PMID:28327619
- Il5ra: Il5ra<tm1Ktk>/Il5ra<tm1Ktk> PMID:8630733
- Il7r: Il7r<tm1Abra>/Il7r<tm1Abra> PMID:17325202
- Inpp5d: Inpp5d<m5Btlr>/Inpp5d<m5Btlr>
- Itgad (integrin, alpha D): Itgad<tm1Bll>/Itgad<tm1Bll> PMID:15210787
- Itgal: Itgal<tm1Hogg>/Itgal<tm1Hogg> PMID:10224287
- Itgam (integrin alpha M): Itgam<tm1Bll>/Itgam<tm1Bll> PMID:15210787
- Itgb2: Itgb2<m3Btlr>/Itgb2<m3Btlr>
- Itgb7: Itgb7<tm1Cgn>/Itgb7<tm1Cgn> PMID:8684468
- Itk: Itk<tm1Litt>/Itk<tm1Litt> PMID:8777721; Itk<tm1Lex>/Itk<tm1Lex>; Itk<tm1Ljb>/Itk<tm1Ljb> PMID:9584150; 1 more
- Jak3: Jak3<tm1Ljb>/Jak3<tm1Ljb> PMID:16020505; Jak3<m8Btlr>/Jak3<m8Btlr>
- Kdelr1: Kdelr1<m1Btlr>/Kdelr1<m1Btlr> PMID:26438836
- Krtap8-1: Krtap8-1<em1(IMPC)Ccpcz>/Krtap8-1<em1(IMPC)Ccpcz>
- Lair1: Lair1<tm1.1Jco>/Lair1<tm1.1Jco> PMID:22156345
- Lbr: Lbr<lym3>/Lbr<lym3> PMID:22105998
- Lck: Lck<tm1Mak>/Lck<tm1Mak> PMID:8934570; Lck<m1Btlr>/Lck<m1Btlr>; Lck<m2Btlr>/Lck<m2Btlr>
- Lcp2: Lcp2<tm1.1Wz>/Lcp2<tm1.1Wz> PMID:19401562
- Lep: Lep<ob>/Lep<ob> PMID:20068132
- Lepr: Lepr<tm4Mgmj>/Lepr<tm4Mgmj> PMID:20068132
- Lig4: Lig4<tm2.1Fwa>/Lig4<tm2.1Fwa> PMID:20133615; Lig4<m1Btlr>/Lig4<m1Btlr>; Lig4<m2Btlr>/Lig4<m2Btlr>
- Lmbr1l: Lmbr1l<m1Btlr>/Lmbr1l<m1Btlr> PMID:31073040; Lmbr1l<em1Btlr>/Lmbr1l<em1Btlr> PMID:31073040
- Lrrc8a: Lrrc8a<tm1.1Geha>/Lrrc8a<tm1.1Geha> PMID:24752297
- Ltbr: Ltbr<m4Btlr>/Ltbr<m4Btlr>
- Lyg1: Lyg1<tm1(KOMP)Vlcg>/Lyg1<tm1(KOMP)Vlcg> PMID:28507796
- Marchf6: Marchf6<tm1b(EUCOMM)Hmgu>/Marchf6<tm1b(EUCOMM)Hmgu>
- Mavs: Mavs<tm1Aki>/Mavs<tm1Aki> PMID:20140199
- Mgl2: Mgl2<tm1.1(HBEGF/EGFP)Aiwsk>/Mgl2<+> PMID:24076051
- Mirc14: Mirc14<tm1.2Flv>/Mirc14<tm1.2Flv> PMID:23623381
- Mmp19: Mmp19<tm1Rase>/Mmp19<tm1Rase> PMID:18523579
- Msi2: Msi2<Gt(E035H03)Wrst>/Msi2<Gt(E035H03)Wrst> PMID:21613258
- Msn: Msn<tm1Sts>/Y PMID:22875842
- Mtor: Mtor<chino>/Mtor<chino> PMID:24336796
- Nbn: Nbn<tm1Xu>/Nbn<tm1Xu> PMID:11889050
- Nckap1l (NCK associated protein 1 like): Nckap1l<m1Iri>/Nckap1l<m1Iri> PMID:19015308; Nckap1l<m1Btlr>/Nckap1l<m1Btlr>
- Ncr1: Ncr1<noe>/Ncr1<noe> PMID:22267813
- Nfe2l2: Nfe2l2<tm1Mym>/Nfe2l2<tm1Mym> PMID:11576348
- Nfkb2: Nfkb2<m3Btlr>/Nfkb2<m3Btlr>
- Nfkbia: Nfkbia<tm1.1Pjc>/Nfkbia<tm1.1Pjc> PMID:20696914
- Nkg7: Nkg7<tm1.1(KOMP)Vlcg>/Nkg7<tm1.1(KOMP)Vlcg> PMID:32839608
- Nkx2-3: Nkx2-3<tm1Rph>/Nkx2-3<tm1Rph> PMID:10926756
- Nr3c1: Nr3c1<tm1Dage>/Nr3c1<tm1Dage> PMID:19017639
- Nrbp1: Nrbp1<tm3b(EUCOMM)Wtsi>/Nrbp1<+>
- Nub1: Nub1<tm1b(EUCOMM)Hmgu>/Nub1<tm1b(EUCOMM)Hmgu>
- Nup210: Nup210<enuI476T>/Nup210<enuI476T> PMID:30323813; Nup210<enuI476T>/Nup210<tm1a(EUCOMM)Hmgu> PMID:30323813; Nup210<tm1b(EUCOMM)Hmgu>/Nup210<tm1b(EUCOMM)Hmgu> PMID:30323813; 1 more
- Nup98: Nup98<tm1Bmaf>/Nup98<+> PMID:16546098
- Pax1: Pax1<un-i>/Pax1<un-i> PMID:16093716; Pax1<un-i>/Pax1<+> PMID:16093716
- Paxx: Paxx<em1Spj>/Paxx<em1Spj> PMID:27798842
- Pbx1: Pbx1<tm1Mlc>/Pbx1<tm2.1Mlc> PMID:17244677
- Pik3cg: Pik3cg<tm1Pngr>/Pik3cg<tm1Pngr> PMID:10669416
- Pla2g10: Pla2g10<Gt712Lex>/Pla2g10<Gt712Lex> PMID:17403936
- Pnp: Pnp<tm1Cmr>/Pnp<tm1Cmr> PMID:10859343; Pnp<m2Btlr>/Pnp<m2Btlr>
- Ppp3cb: Ppp3cb<M6Btlr>/Ppp3cb<M6Btlr>; Ppp3cb<em1(IMPC)Ccpcz>/Ppp3cb<em1(IMPC)Ccpcz>
- Prdm11: Prdm11<tm1.1Ahl>/Prdm11<tm1.1Ahl> PMID:26263558
- Prkch (protein kinase C, eta): Prkch<tm1.2Gasc>/Prkch<tm1.2Gasc> PMID:22155788
- Prkcq: Prkcq<tm1Litt>/Prkcq<tm1Litt> PMID:22155788
- Prkdc: Prkdc<scid>/Prkdc<scid> PMID:15879151; Prkdc<scid>/Prkdc<scid> PMID:8806787; Prkdc<tm1.1Bpcc>/Prkdc<tm1.1Bpcc> PMID:21482716; 4 more
- Prr7: Prr7<tm1(KOMP)Vlcg>/Prr7<tm1(KOMP)Vlcg> PMID:27657535
- Psmb10: Psmb10<Tub6>/Psmb10<+> PMID:29654304
- Ptpn2: Ptpn2<tm1Mtr>/Ptpn2<tm1Mtr> PMID:22590589; Ptpn2<tm2.1Ttig>/Ptpn2<tm2.1Ttig> PMID:22590589
- Ptprc: Ptprc<tm1Holm>/Ptprc<tm1Holm> PMID:8666928; Ptprc<tm1Tyb>/Ptprc<tm1Tyb> PMID:10508267; Ptprc<loc>/Ptprc<loc>; 5 more
- Rac2: Rac2<M4Btlr>/Rac2<M4Btlr>; Rac2<M4Btlr>/Rac2<+>; Rac2<em1Shl>/Rac2<+> PMID:30723080
- Rag1: Rag1<tm1Mom>/Rag1<tm1Mom> PMID:14557749; Rag1<tm1Jsek>/Rag1<tm1Jsek> PMID:19126872; Rag1<m1Btlr>/Rag1<m1Btlr>
- Rag2: Rag2<tm1Fwa>/Rag2<tm1Fwa> PMID:1547487; Rag2<m1Btlr>/Rag2<m1Btlr>
- Rasa3: Rasa3<scat>/Rasa3<scat> PMID:22773809
- Rasgrp1: Rasgrp1<tm1Jstn>/Rasgrp1<tm1Jstn> PMID:24336796; Rasgrp1<m2Btlr>/Rasgrp1<m2Btlr>; Rasgrp1<m3Btlr>/Rasgrp1<m3Btlr>
- Rassf2: Rassf2<tm1Dlim>/Rassf2<tm1Dlim> PMID:22227519
- Rel: Rel<M1Btlr>/Rel<M1Btlr>; Rel<M2Btlr>/Rel<M2Btlr>
- Rfx5: Rfx5<tm1.1Ifo>/Rfx5<tm1.1Ifo> PMID:9491996
- Rhoh: Rhoh<tm1Brak>/Rhoh<tm1Brak> PMID:17119112
- Rnf8: Rnf8<Gt(RRR260)Byg>/Rnf8<Gt(RRR260)Byg> PMID:20385750; Rnf8<Gt(AS0574)Wtsi>/Rnf8<Gt(AS0574)Wtsi> PMID:20385750
- Rorc: Rorc<tm1Litt>/Rorc<tm1Litt> PMID:28846085; Rorc<tm1Amj>/Rorc<tm1Amj> PMID:10963675; Rorc<m1Btlr>/Rorc<m1Btlr>; 1 more
- Rpl22: Rpl22<Gt(GST000137)Lex>/Rpl22<Gt(GST000137)Lex> PMID:17555992
- Runx1: Runx1<tm4Spe>/Runx1<+> PMID:17290219; Runx1<tm5Spe>/Runx1<+> PMID:17290219; Runx1<tm6Spe>/Runx1<+> PMID:17290219; 4 more
- Ruvbl2: Ruvbl2<M1Btlr>/Ruvbl2<+> PMID:22761313
- Sema4d: Sema4d<tm1Kik>/Sema4d<tm1Kik> PMID:11114376
- Sgpl1: Sgpl1<tm1(SGPL1)Lex>/Sgpl1<tm1(SGPL1)Lex> PMID:19119317
- Sgsm1: Sgsm1<tm1b(EUCOMM)Wtsi>/Sgsm1<tm1b(EUCOMM)Wtsi>
- Sh2d1a: Sh2d1a<tm1Pls>/Sh2d1a<tm1Pls> PMID:20153220; Sh2d1a<tm1Pls>/Y PMID:20153220
- Sharpin (SHANK-associated RH domain interacting protein): Sharpin<cpdm>/Sharpin<cpdm> PMID:10201907
- Shcbp1: Shcbp1<tm1d(EUCOMM)Wtsi>/Shcbp1<tm1d(EUCOMM)Wtsi> PMID:25153088
- Sik3: Sik3<tm1a(EUCOMM)Hmgu>/Sik3<tm1a(EUCOMM)Hmgu>
- Sit1: Sit1<tm1Lsmn>/Sit1<tm1Lsmn> PMID:16107703
- Slfn2: Slfn2<m1Btlr>/Slfn2<m1Btlr> PMID:20190759
- Snrnp40: Snrnp40<em1Btlr>/Snrnp40<swp> PMID:31427773
- Sp3: Sp3<tm1Sus>/Sp3<tm1Sus> PMID:12676787
- Spi1: Spi1<tm1Ram>/Spi1<tm1Ram> PMID:8896458
- Spns2 (SPNS lysolipid transporter 2, sphingosine-1-phosphate): Spns2<tm1.2Nmoc>/Spns2<tm1.2Nmoc> PMID:22406534; Spns2<tm1b(KOMP)Wtsi>/Spns2<tm1b(KOMP)Wtsi> PMID:22664872; Spns2<tm1a(KOMP)Wtsi>/Spns2<tm1a(KOMP)Wtsi> PMID:22664872
- Stk4: Stk4<Gt(AJ0315)Wtsi>/Stk4<Gt(AJ0315)Wtsi> PMID:19073936; Stk4<tm1.2Wtao>/Stk4<tm1.2Wtao> PMID:19692642; Stk4<m1Btlr>/Stk4<m1Btlr>; 3 more
- Sytl1: Sytl1<tm1a(KOMP)Wtsi>/Sytl1<tm1a(KOMP)Wtsi> PMID:24652767
- Tarm1: Tarm1<tm1Yiw>/Tarm1<tm1Yiw> PMID:33397982
- Tbx21: Tbx21<tm1Glm>/Tbx21<tm1Glm> PMID:20713880
- Tcf12: Tcf12<M2Btlr>/Tcf12<M2Btlr>; Tcf12<M3Btlr>/Tcf12<M3Btlr>; Tcf12<m4Btlr>/Tcf12<m4Btlr>
- Tcf7: Tcf7<tm1a(EUCOMM)Wtsi>/Tcf7<tm1a(EUCOMM)Wtsi>
- Tcra: Tcra<tm1Mom>/Tcra<tm1Mom> PMID:1359428; Tcra<Ln3Jae>/Tcra<+> PMID:17617584
- Tcrb: Tcrb<tm1Mom>/Tcrb<tm1Mom> PMID:1359428
- Tespa1 (thymocyte expressed, positive selection associated 1): Tespa1<tm1Smoc>/Tespa1<tm1Smoc> PMID:22561606
- Tgfb1: Tgfb1<tm1Doe>/Tgfb1<tm1Doe> PMID:11342667
- Themis: Themis<tm1Gasc>/Themis<tm1Gasc> PMID:19597499; Themis<tm1Lov>/Themis<tm1Lov> PMID:19597498; Themis<5AT161>/Themis<5AT161> PMID:19597497; 10 more
- Tmc6: Tmc6<tm1.1Les>/Tmc6<tm1.1Les> PMID:32917726
- Tmc8: Tmc8<tm1.1Les>/Tmc8<tm1.1Les> PMID:32917726
- Tmem126a: Tmem126a<tm1a(EUCOMM)Wtsi>/Tmem126a<tm1a(EUCOMM)Wtsi>
- Tmem127: Tmem127<tm1(KOMP)Wtsi>/Tmem127<tm1(KOMP)Wtsi>
- Tox: Tox<tm1.1Kay>/Tox<tm1.1Kay> PMID:18195075
- Trp53bp1: Trp53bp1<tm1Jc>/Trp53bp1<tm1Jc> PMID:12640136
- Vav1: Vav1<tm1Tyb>/Vav1<tm1Tyb> PMID:16169499; Vav1<tm2Tyb>/Vav1<tm2Tyb> PMID:16169499; Vav1<tm2Bbd>/Vav1<tm2Bbd> PMID:9601639; 2 more
- Xrcc5: Xrcc5<m1Btlr>/Xrcc5<m1Btlr>
- Zap70: Zap70<m1Saka>/Zap70<m1Saka> PMID:14647385; Zap70<m6Hefl>/Zap70<m6Hefl> PMID:17767948; Zap70<tm2.1Weis>/Zap70<tm2.1Weis> PMID:19841086; 3 more
- Zbtb1: Zbtb1<m1Btlr>/Zbtb1<m1Btlr> PMID:22201126
- Zbtb7b: Zbtb7b<tm1Itan>/Zbtb7b<tm1.1Tani> PMID:18776907; Zbtb7b<tm1Itan>/Zbtb7b<tm2Itan> PMID:18776907; Zbtb7b<tm1.1Rbo>/Zbtb7b<tm1.1Rbo> PMID:18776904; 6 more
- Zfp335: Zfp335<blt>/Zfp335<blt> PMID:25343476
- Zranb1: Zranb1<tm1d(EUCOMM)Hmgu>/Zranb1<tm1d(EUCOMM)Hmgu> PMID:26808229

Further genes annotated to more specific terms (34):
Arid5a, Bcl11a, Bcl6, Card11, Cd27, Cd274, Chi3l1, Duoxa2, Ebf1, Ebi3, Foxp3, Gm5148, Il13, Il2, Il25, Il27, Il4ra, Irf5, Itfg2, Itpkb, Klhl6, Lat, Mir155, Myd88, Nek8,
Nfatc2ip, Nfkb1, Ptpn6, Siglech, Slc1a5, Stat6, Tap2, Tnfsf15, Traf3ip3

Identifier: MP:0008075
Synonyms: decreased CD4+ T cell number; decreased CD4-positive T cell number; reduced CD4+ T cell number
Parent terms: is a abnormal CD4-positive, alpha-beta T cell number; is a decreased alpha-beta T cell number
Child terms with annotated genes: absent CD4-positive, alpha-beta T cells (10); decreased T helper 1 cell number (5); decreased T-helper 2 cell number (7); decreased CD4-positive, CD25-positive, alpha-beta regulatory T cell number (18); decreased T follicular helper cell number (4); decreased T-helper 17 cell number (8); decreased CD4-positive, alpha-beta memory T cell number (18)
